Organism: Caenorhabditis elegans
Source: WormEnrichr library Coexpression Predicted GO Biological Process 2018
Set type: genes predicted for the term from their co-expression with genes already linked to it

Genes (130):
acl-12, afd-1, algn-12, ama-1, apc-17, atg-9, atm-1, C33A11.2, C56C10.11, cbp-1, ced-1, ced-7, clec-264, clr-1, cnt-2, cpt-1, cpt-3, cyk-4, cyp-31A3, cyp-34A5, daf-2, dagl-2, ddl-2, dna-2, dog-1,
dot-1.1, eel-1, efa-6, egl-27, F17E9.3, F26F2.7, fzr-1, gap-3, gck-4, gei-17, gfat-1, glo-2, hcp-4, hcp-6, hda-10, hecd-1, hmp-2, homt-1, ins-7, lat-1, lem-3, let-526, let-711, let-765, lin-13,
lin-17, lin-36, lov-1, lpd-3, M04F3.5, mcd-1, mel-11, mel-28, mig-13, mnk-1, mrck-1, mrp-6, nhl-2, npp-6, pad-1, pad-2, par-3, pcf-11, phkb-1, pigo-1, pigw-1, piki-1, pkd-2, pkn-1, plx-1,
pole-1, pqe-1, prmt-7, prp-39, R05H5.4, R06F6.8, R08F11.1, rfth-1, rga-4, rom-4, sam-10, scc-2, scc-3, sea-2, sec-16A.1, set-16, siah-1, sli-1, smg-8, snf-6, snrp-200, spd-1, sqv-2, ssl-1, sur-2,
T26E3.6, tag-329, tam-1, tbc-13, tbc-9, ten-1, tftc-1, tlk-1, tol-1, tra-1, tra-2, trf-1, trr-1, ttc-7, unc-33, unc-34, unc-40, unc-71, unc-84, vab-1, vps-15, vps-50, wnk-1, xrn-1, Y43F8B.19,
Y51A2D.1, Y51A2D.8, Y57A10A.31, zyg-8, zyg-9

Gene list: positive regulation of signal transduction (GO:0009967)
